# Zbtb11 (zinc finger and BTB domain containing 11)

Organism: Mus musculus
Source: ChIP-Atlas target genes
Method: ChIP-seq peaks within 1 kb of the transcription start site, averaged over public experiments; at most 1,000 genes are listed

Genes ranked by mean peak score (1000):
Galk2, Cops2, Mrpl1, Mrpl44, Nuf2, Opa1, Rab33b, Mkrn3, Trip4, Hus1b, Lrriq3, Fpgt, Ndufa12, Mrpl30, Mitd1, Wdr31, Klhl20, Cdk5rap1, Zfp560, Mrpl39, Ttc4, Mtg1, Rbm28, Nup54, Eif3f,
Mrps18c, Helq, Sec22b, Ap1g1, Las1l, Nkap, Dcp1a, Rps19bp1, Ddost, Mterf4, Mrpl3, Ndufs7, Btbd8, Golga3, Ubac2, Ppp1r11, Dguok, Mkrn2, Snrnp27, Dpy19l4, Slc33a1, Tsen15, Siral2, Krr1, Them4,
Agk, Zfp433, Tatdn3, Nsl1, Gm32687, Nvl, Ankrd13c, Naa35, Dstyk, Gpatch8, Rbm34, Rrp15, Sec13, Wdr36, Bms1, Ap3s2, Med23, Xrcc5, Commd2, Pigc, 4930558K02Rik, Rnaset2b, Rnaset2a, Pex3, Adat2,
Sugct, Mplkip, Ube2j2, Zfp770, Acp2, Dnajc24, Chordc1, Trdmt1, Psmf1, Gtf3c3, Vamp1, Ptcd2, Mrps27, Tbc1d19, Tmem242, Slc39a6, Elp2, Psmg3, Etfbkmt, Polr1b, Eefsec, Stx18, Cpsf1, Ssbp1, Nudt15,
Lsg1, Pcmt1, Tut1, Trp53rka, Yipf2, Timm29, Dffb, Cep104, Mbtps2, Polr3b, Cpped1, Trp53rkb, Ndufaf7, Cebpz, Sppl2a, Zfp606, Slc15a4, Cstf2t, Mrpl20, Kctd5, Spout1, Ddx55, Champ1, Vps45, Usp30,
Atpaf1, Mnat1, Fam8a1, B4galt7, Psmg1, Srp19, Sdhaf3, Coq3, Haus6, Ddx56, Tma16, Slc39a13, Dmap1, Drg2, Mettl9, Pigq, Ddx1, Rab23, Snrpd3, Gucd1, Parp11, Rtel1, Fcsk, Ift38, 1700037C18Rik,
Ndufb3, Hycc2, Fbxw8, Psph, Cct6a, Fyco1, Smg8, Taco1, Fam149b, Ecd, Appl2, Pdss1, Vwa8, Lrrc49, Gtse1, Mtbp, Mrpl13, Hspa5, Nelfb, Rttn, Sf3a3, Dus1l, Hdac8, Ptpn21, Gtf3c5,
Cstpp1, Ube2g2, Zfp13, Zc3hc1, Ift56, Tars2, Neu3, Fra10ac1, Acsf3, Acbd6, Nop16, Higd2a, Zer1, Zfp11, Nol12, Ints14, Slc35a3, Zpbp, Stx16, Dcaf10, Tep1, Mettl15, Ppip5k2, Gin1, Cnpy3,
Atp2b4, Zfp119a, Mrpl16, Utp3, Tmem41b, Rpl29, Edc4, Med17, Ndufs1, Eef1b2, Rbck1, Mettl17, 2310057M21Rik, Cops4, Isy1, Tbc1d13, Chchd2, Supt5, Dhx33, Cacybp, Itgb3bp, Efcab7, Dhodh, Prkacb, Wdr24,
Tmem68, Tgs1, Dnttip2, Wdr25, Wars1, Otud7b, Rbbp5, Mrps31, Wdr11, Vps51, Top3b, Cep135, Rnf6, Atp6v0a1, Tbp, Itgb1bp1, Fem1b, Cpsf3, Fbxl15, Dbr1, Slc44a1, Trpm7, Supt7l, Slc4a1ap, Slc39a3,
Tbc1d7, Bbs1, 9430015G10Rik, Nfkbil1, Atp6v1g2, Trub2, Yy1, Nxt2, Uspl1, Nploc4, Dad1, Abhd4, Dnajb6, Srek1ip1, Cwc27, Nudt13, Eif4e2, Rnf185, Hemk1, Eif1b, Rexo4, Arl6ip4, Bag6, Snap47, Jmjd4,
Cdc16, Spdl1, Rps7, Ndufaf1, Rad54l2, Slc35a1, Map2k5, Mars2, Zfp959, Mlec, Trmu, Zbtb49, Lyar, Cnot10, Nsfl1c, Pabpc6, Klhdc4, Bloc1s6, 4930453N24Rik, Ccdc91, Sar1b, Gtf2h2, Ybey, Mcm3ap, Alkbh3,
Mrpl48, Plekhm3, Aar2, Nudt5, Cdc123, Pcyt1a, Uba5, Acad11, Ino80b, Arl13b, Nbn, Rgl2, Ccnc, Ccdc57, Ppil3, Nif3l1, Pemt, Cox16, Mrpl21, Ighmbp2, Ankrd40, Tstd2, Ncbp1, Zc3h11a, Zbed6,
Nmnat1, Lzic, Brf2, Actl6a, Pcid2, Cul4a, Dhrs7b, Rundc1, Tescl, Zfp623, Zbtb45, Ccz1, Nol6, Mrpl58, Fam227b, Dtwd1, Jrk, Mtmr9, Stard3, Rmp24, Vmp1, Ptrh2, Plekha5, Tmem127, Ciao1,
Antkmt, Zdhhc6, Vti1a, Fibp, Ncbp2, Ncbp2as2, Mtif2, Pih1d2, Nkapd1, Mphosph10, Mcee, Tmem186, Pmm2, Nol8, Cenpp, Vps25, Zfp408, Ndufc2, Txnl4b, Dhx38, Rnaseh2b, Tmem101, Pus10, Gemin2, Rdh14,
Ndufs3, Kbtbd4, Bcat2, Cfap44, Srrt, Timm9, 2700049A03Rik, Exosc4, Tmco1, Amz2, Adck1, Pgap3, Ints12, Gstcd, Ggact, Fam168a, Yju2, Iftap, Lig4, Abhd13, Cmc2, Cenpn, Aaas, Gtf2h4, Fam98b,
Trappc14, Prpf4b, Srsf11, Rpl37, Cast, Usp8, Ctu1, Txn2, Ube3b, Kctd10, Birc6, Tmem222, Klhdc2, Nat8f4, Commd1, Ubxn2b, Tyw5, Maip1, Tada3, Arpc4, Edrf1, Grpel2, Ccar2, Snrnp200, 1810024B03Rik,
Mrps34, Eme2, Smg7, Ublcp1, Cdc37, Sox15, Icmt, Krabd3, Nme1, Mrpl40, Hira, Ddx18, Zmpste24, Eloa, Stoml2, Sirt4, Tor1aip2, Tor1aip1, Nsun4, Fbxo22, Map1s, Cd2bp2, Ergic3, 6430550D23Rik, Tmem70,
Ube2d2b, Dpp9, Ruvbl1, Mettl4, Tmem234, Eif3i, Trmt112, Prdx5, Vps13b, Nudcd3, Eif1ad, Banf1, Mrpl53, Cfap298, Spag8, Eef1ece2, Eef1akmt4, Alg3, Tssk6, Ndufa13, Tnpo3, Dym, Tsnax, Tmem33, Zbtb11,
Aqr, Tmem69, Naxe, Nedd8, Gmpr2, Prrg2, Nosip, Spcs3, Zfp715, AW549877, Katnal1, Heatr6, Ssr2, Dmrtc1c2, Dmrtc1c1, Gtpbp3, Sltm, Mpzl3, Zfp114, Man2c1, Tom1l2, Drc3, Tefm, Homer1, Zfp668,
Zfp646, Invs, Erp44, Nr1h2, Dars1, Tm9sf3, Ubiad1, Osbpl1a, Rnf19a, Tssc4, Aurkaip1, Nsa2, Gfm2, Zfp276, Vps9d1, Exd2, Mettl21a, Usp5, Cdca3, Wipf1, Ibtk, 1110038F14Rik, Ppid, Smg9, Sharpin,
Maf1, Atf6b, Gskip, Atg2b, Zfp935, Banp, Ccdc97, Trmt10c, Mettl23, Bnip2, Gde1, Kifc5b, Ppib, Vps52, Rps18, Senp1, Pfkm, Eif3m, Rbm12b1, Bcl10, Rpl28, Mre11a, Ankrd49, Calcoco1, Lman2,
Dohh, Zfp579, Chchd5, M6pr, Tpgs1, Tufm, Ap1m1, Tut7, Naxd, Dpagt1, Iars2, Lonp2, Mmachc, Ccdc163, Vipas39, Ahsa1, Alg10, Fam219b, Rbm12b2, Pwp2, Cdkl2, Rmnd5b, Slc30a7, Extl2, Psmc2,
Dnajc2, Zfp119b, Zscan22, 5730455P16Rik, Tent4b, Fndc3a, Trim41, Gdap1l1, Sesn3, Pdcd6ip, Anapc5, Ints5, Ssrp1, Cttnbp2nl, Cdc50a, Zfp768, Zfp113, Fkbp1a, Ttc32, Phb2, Emg1, Gabpa, Atp5pf, Sun1, Dhx34,
Vps36, Pgbd1, Farsa, Rfesd, Wdr83os, Wdr83, Zscan12, Pibf1, Dis3, Ppp1r10, Mrps18b, Med15, Ndufs2, Dnlz, Ddx23, Phf12, Ncstn, Copa, Slc35b3, Lif, Zfp62, Enpp4, Caprin2, Tsnaxip1, Ranbp10,
Grk1, Ascc2, Dda1, Ddx19b, Sh2b1, Nqo2, Tmem167b, Rnf214, Poc1b, Pcsk7, Galnt4, Prpf6, Map4k5, Atl1, Ufc1, Snip1, Dnali1, Srp9, Dync1i2, Tpgs2, AW554918, Ifrd2, Nedd1, Zfp644, Kdm5a,
Prr3, Gnl1, Zfp473, Vrk3, Exoc2, Gemin7, Dnaaf10, Pno1, Clpb, Zcchc7, Sec24a, Fhip2b, H3c6, Arhgef25, Nek9, Mcat, Chmp3, Pik3r4, Vps26c, Atg16l1, Nop2, Rer1, Morn1, Cmtm6, Xrcc4,
Tmem167, Rps17, Chmp4b, Pafah2, Fbxo6, Dusp11, Cbll1, Pigl, Ncor1, Zfpl1, Cdca5, Phtf1, Rmdn1, Mrps25, Capza1, Ufm1, Hic2, Psme3, Prcc, Ube2v2, Mrps21, Abl1, Selenok, Mfsd8, Rnf13,
Unk, C330018D20Rik, Paxx, Mon1b, Tcof1, C030006K11Rik, Trnau1ap, Nifk, Zfp687, Smim8, Zfp580, St3gal2, Gm3604, Cap1, Zgpat, Arfrp1, Ltn1, Cox7a2, Map4k1, Eif3k, Zmat5, Uqcr10, Fdx1, Tmem115, Slc25a53,
Mtor, Timm21, Fbxo15, Kbtbd7, Nup155, Gtf3c4, Ddx31, Ccdc152, Atp5po, Pyroxd1, Begain, Iqcc, Paox, Acvr2a, Zcwpw2, Azi2, Taf4b, N4bp2l2, Phb1, Bid, Pabpc1l2a, Atox1, Egln2, Mplkipl1, Zfp26,
Capzb, Mtss1, Dhx8, Micu3, Galnt1, Ccdc25, Nudcd1, Eny2, Zpr1, Pomp, Zfp384, Fus, Slc25a46, Eif2s3x, Zfp105, Pradc1, Cct7, Capn15, Exoc3, Papola, Pabpc1l2b, Ubr1, H1f6, Ap1b1, Rassf7,
Lmntd2, Gtpbp4, Pygo2, Bicdl1, Bin3, Mrps16, Sorbs2, Fam120a, Nabp2, Thap1, Sdad1, Pgap6, 2310009B15Rik, Slc25a38, Mynn, Thumpd3, Gfus, Bud13, Phactr4, Ppan, Rab34, Echdc1, Ndufb1, Cpsf2, Slbp,
Eya3, Tpt1, Trim11, Ptpn3, Sec23ip, Zfp322a, Mysm1, Smug1, Psmd3, Sec11a, Mageh1, Hgs, Arl16, Hmbox1, Scrib, Zfp30, Trappc3, Bet1l, Seh1l, Rap2c, Isca1, 9930012K11Rik, Abhd18, Rps26, Zfp934,
Wdr27, 1600012H06Rik, Slc37a4, Slc17a5, Lrwd1, Alkbh4, Spink10, Fbxo38, Tfap4, Zkscan6, Rnf14, Zfp87, Manbal, Zfyve1, Ttc41, Hsp90b1, B4galnt2, Ubap2l, Ltap1, Aspm, Dnaja2, Mapk6, Diaph1, Spag7, Dpp8,
Ptges3l, Tmtc3, Cep290, Rccd1, Lrrc8a, Tbc1d12, Zcchc8, Nipbl, Morc2b, Drc8, Syt3, Vcf1, Mtnap1, Hspa4, Gramd1a, Atp6v1f, Wbp2, Gnpnat1, Tas1r1, Nol9, Ubxn8, Xkr5, Mthfd1l, Dcun1d1, Ipo4,
Mief1, Kifc1, Bcl2l12, Wdpcp, Mdh1, Dpm2, Zbtb3, Fubp3, Pcnx3, Map3k11, Ago3, Fbxw11, Stk35, Tsr1, Sgsm2, Rims2, Topbp1, Aak1, Ass1, Sec23a, Pnkp, Zbtb26, Rabgap1, Mettl6, Eaf1,
Atxn7, Zkscan17, Zfc3h1, Zdbf2, Rad50, Zscan25, Taf12, Cstf1, Aurka, Brwd3, Pierce2, Ccpg1, 1110004F10Rik, Crebl2, Dffa, Tceanc, Dlst, Kat6a, Rab1a, Pprc1, Rad21, Creld2, Alg12, Rsph3a, Lcorl,
Ippk, Traf7, Ccdc126, Syngap1, Mis18bp1, Cyb5b, Ddx46, Pym1, 2810021J22Rik, Sf3a2, Plekhj1, Fbf1, Rab5a, Ric8a, Usp20, BC005624, Rpl27a, Zfp108, Parp12, Pa2g4, Tmem11, Mapkap1, Hsp90ab1, Use1, Vcpip1,
Tfam, Ybx3, Oxld1, Ccdc137, Gm36298, Ubl7, Paip1, Rsbn1, Zfp174, Tpp2, Rexo2, Dmtn, Zfp780b, Mettl25b, Isg20l2, Otud5, Cybc1, Rpia, Wdr3, Wnk1, Rangap1, Usp48, Cfap97, Hlcs, Rnaseh1,
Chmp7, Zfp617, Dnajc7, Pigbos1, Pigb, 1700066M21Rik, Naa38, Cyb5d1, Ints9, Nfasc, Tmem43, Chchd4, Tmem59, Tceanc2, Exo1, Ndel1, Gtpbp2, Cops7a, Fndc11, Sppl3, Fbxo48, Thap2, Bbs2, Tmem40, Ercc5
